# ONECUT2 (one cut homeobox 2)

Organism: Homo sapiens
Source: ChEA3 tissue library, innate immunity
Content: genes co-expressed with the factor in samples of this tissue

Co-expressed genes (300):
SIGLEC29P, PBK, ERLEC1P1, SIGLEC28P, PRAC2, SF3B3, TRDJ3, CCDC68, IFITM5, RP11-325P15.1, RP11-551L14.8, CYB5B, SHCBP1, GAS2, ASPM, TOP2A, ATAD2, AC005682.6, TRDC, NCAPG2, NUF2, KIF2C, GINS1, NKD2, NUP205,
RPL12P10, CDCA2, KIF14, TIMELESS, MNX1, KPNA2, CEP55, TCL1B, CIP2A, RP11-599J14.2, CENPF, SLFN13, CSE1L, LCT, GLT1D1, KIF11, DUSP5P1, HOXB4, RP11-520B13.8, NCAPG, WNT10B, DLGAP5, TTK, TMPO, BUB1,
RP11-326C3.4, AURKA, RP11-22B23.2, NLRP6, CDC25A, TCL1A, SNX18P7, STIL, MBTPS1, SIX4, RP11-415I12.2, TRDJ4, TRDJ2, C12orf75, TICRR, HSP90AB1, SIX1, RAD54L, DTL, ADAMTS18, MCM4, RUMY3, KNL1, RFWD3, PRC1,
SPAG5, ZNF705EP, NUP153, BAIAP2L1, HMMR, PRR11, PDLIM1, POLQ, TPX2, ORC1, BAZ1B, KCNMB2, MKI67, KARS1, NUSAP1, NUP160, SMC2, RUMY4, RAD21, RP11-38J22.2, NEK2, MYBPC2, PARPBP, TBX20, ARHGAP11A,
ZBED1P1, BNIP3P11, UTP20, TUBB, TIGD4, MELK, KNTC1, KHSRPP1, GMNN, TUBA1B, FAM220CP, NCAPD2, SKA3, CCT2, TUBA8, CAND1, RP11-540B6.3, IGLJ1, UBE2T, CENPN, AMBN, CCNB1, RP11-551L14.7, SRPK1, HEATR1,
BRCA1, DLX1, PLK4, DKK4, CDH17, DNAJC12, AC108463.2, CDC6, BRI3BP, KIF15, MGAT3, MDC1, MCM8, GTSF1, BUB1B, FAM111B, CENPE, KIFC1, SPATA16, CDCA8, ANLN, RRM1, PRKDC, CCT3, VN1R42P,
FANCI, RAN, CIT, SENP1, ESPL1, VIRMA, RP11-381E24.1, SGO2, PAICS, MND1, INCENP, TFDP1, DDN, GOLGA8UP, UBE2C, RP11-420C9.1, DNA2, DEPDC1, MTFR2, HNRNPA1, ZNRF2P2, RAD54B, USP10, RP11-411B10.8, NUP155,
RPL6, VARS1, SPDL1, EXO1, MFAP3L, PGGHG, CTD-2313N18.7, ACRV1, MCM6, CH507-236L23.2, CH507-338C24.2, DHX9, HSPD1, NBPF13P, ANO4, UTP4, PUS7, CENPA, WDHD1, CHAF1A, PARP1, TPD52, CBX2, KIF4A, RUMY2,
ELOVL6, NOL11, AC006130.4, ERCC6L, RACGAP1, DIPK1C, PIP5K1A, MCM7, KIF20B, SPDYE12, SERHL2, BORA, ARHGAP42, MCM10, ILF2, FOXM1, SMARCD1, MBL1P, LBR, GLRB, KIF18A, SNX25P1, KCNS3, RINT1, MYBPH,
KPNB1, TERF2, CCT5, AKAP8P1, DNM1L, TP63, BLM, AP1G1, SMG7, HRC, SLC10A5, RPS24P17, CKS2, USP1, DMRTA1, FANCB, ABCB10, CDK1, THNSL1, GCSHP5, XPO5, BRIX1, VN1R51P, E2F8, GMPS,
DEK, AHCTF1, LRRIQ4, POLR3B, SEL1L3, SSRP1, RP4-657E11.10, FANCA, SUPT16H, AC012501.3, EPRS1, FEN1, MYBL2, FTSJ3, RP1-13D10.2, NELFCD, CDC27, E2F7, RP1-13D10.3, TRIM26BP, NKAIN2, ANP32E, MPHOSPH9, PLK1, C5orf34,
LDHB, GNG13, XRCC6, RP11-603J24.9, ZNF107, NEK2P4, KLRC4-KLRK1, MAD2L1, RORB, SKAP1, TSSK5P, PTMA, NAE1, CUL1, XRN2, NCAPD3, SMC4, DCAF7, DDIAS, DCLRE1A, RP11-703I16.3, URB2, POLE, MCM3, GEMIN5
